glutamate metabolic process (GO:0006536)
Caenorhabditis elegans, WormEnrichr library GO Biological Process GeneRIF

Set type: genes linked to the term through PubMed papers that mention both

Genes (13):
- flp-2 (SPREPIRF-amide)
- egl-1 (Programmed cell death activator egl-1)
- pmk-3 (Mitogen-activated protein kinase pmk-3;mitogen-activated protein kinase)
- cmk-1 (Calcium/calmodulin-dependent protein kinase type 1)
- glr-1 (Glutamate receptor 1)
- dnj-17 (DnaJ homolog subfamily C member 21)
- swip-10 (Metallo-beta-lactamase domain-containing protein 1)
- ubr-1 (E3 ubiquitin-protein ligase ubr-1)
- hsp-90 (Heat shock protein 90)
- gcs-1 (Glutamate--cysteine ligase)
- tax-4 (Cyclic nucleotide-gated channel)
- cep-1 (Transcription factor cep-1)
- npr-9 (Galanin-like G-protein coupled receptor npr-9)
